# larval lymph gland hemocyte differentiation (GO:0035168)

Organism: Drosophila melanogaster
Source: FlyEnrichr library GO Biological Process GeneRIF Predicted zscore
Set type: genes predicted for the term from their co-expression with genes already linked to it

Genes (35):
chic, koi, drk, thoc5, Prp19, aop, cpb, sti, Cdc42, ena, Iswi, Pngl, Eb1, BubR1, emb, ball, brn, egr, tsr, CycY, Git, scra, CaBP1, ncd, pav,
IntS14, Akap200, Arp3, Pabp2, Rae1, mst, spi, Klp61F, Vang, Rab11
